# L-serine:pyruvate transaminase activity

Organism: Mus musculus
Source: Gene Ontology annotations
Aspect: molecular function
Evidence codes: IBA biological aspect of ancestor; IEA electronic annotation; ISO sequence orthology; ISS sequence or structural similarity

Catalysis of the reaction: L-serine + pyruvate = 3-hydroxypyruvate + L-alanine.

Genes annotated directly (1):
- Agxt (alanine-glyoxylate aminotransferase): enables, IEA; ISS; IBA; ISO

Identifier: GO:0004760
Synonyms: L-serine-pyruvate transaminase activity; serine-pyruvate aminotransferase activity
Parent terms: is a L-alanine:oxo-acid transaminase activity
